# monoamine:proton antiporter activity

Organism: Sus scrofa
Source: Gene Ontology annotations
Aspect: molecular function
Evidence codes: IBA biological aspect of ancestor; IEA electronic annotation

Enables the transfer of a solute or solutes from one side of a membrane to the other according to the reaction: H+(out) + monoamine(in) = H+(in) + monoamine(out).

Genes annotated directly: enables, IBA; IEA (4):
- SLC18A1 (solute carrier family 18 member A1)
- SLC18A2 (solute carrier family 18 member A2)
- SLC18A3 (solute carrier family 18 member A3)
- SLC18B1 (solute carrier family 18 member B1)

Identifier: GO:0015311
Synonyms: monoamine:hydrogen antiporter activity
Parent terms: is a monoamine transmembrane transporter activity; is a proton transmembrane transporter activity; is a antiporter activity
